# interleukin-23 binding

Organism: Bos taurus
Source: Gene Ontology annotations
Aspect: molecular function
Evidence codes: IBA biological aspect of ancestor; IEA electronic annotation

Binding to interleukin-23.

Genes annotated directly (2):
- IL12RB1 (interleukin 12 receptor subunit beta 1): contributes to, IEA
- IL23R (interleukin 23 receptor): contributes to, IBA; IEA

Identifier: GO:0042019
Synonyms: IL-23 binding
Parent terms: is a cytokine binding
